OV56
Homo sapiens, Harmonizome dataset CCLE Cell Line Gene Expression Profiles

cell line derived from ovary (Cancer Cell Line Encyclopedia)

Set type: cell line
Association: gene-cell line associations by differential expression of gene across cell lines
Measurement: gene expression by microarray

High expression (347):
TLR2, OLAH, ZNF805, SAA3P, TPT1-AS1, PRKAG2, TSC22D3, SEC14L2, PHF1, KRT82, LOC100507201, SPSB3, TKT, APRG1, CLEC4E, SEC14L1, TIPARP, ARF4, NRBP2, GADD45B, WHAMM, SOD2, PAQR5, LOC100652911, AFAP1L1,
ZFP36L1, COLEC10, MEFV, GUCA1B, USP29, CITED4, SYCE1, DNAJC25, RRAD, MT1M, ZC3H12C, ZRSR2, ALOXE3, POLN, TEKT3, ASIC5, FNIP1, COG6, FLJ31356, JMJD6, ABHD5, CHRDL1, HABP4, MBD3L1, DAOA,
INTS6, PIGL, MTSS1, SNHG12, FPR1, PYGB, LOC284950, TRAV12-3, ZHX3, CEBPD, CA5BP1, HAS3, RAB5A, PRRC1, CCL20, ASCL3, NPRL2, MOS, ERVV-1, FCHO2, ZBTB43, OR10A3, DRC10, LINC00347, STX1B,
SNX31, BEST2, TCIM, CAV3, MT4, AOC3, PCDH11X, DCST2, FTH1, SPACA7, APBA3, RASIP1, CFLAR, SEMG2, GNRH1, FMO6P, WDR97, LOC100506548, KLF6, ZNF57, PROSER2, WDR88, MT1X, PRM3, LOC100505784,
DKFZP434A062, LOC100506999, LOC340074, SEC24A, IGDCC4, PER1, COG3, PGM3, SLC46A2, SEC24B, TAS2R9, FLJ20712, ALKBH7, CSNK1G2-AS1, LOC645188, MS4A6E, SPTY2D1, YIPF2, HOXD12, FLYWCH1, TPCN1, BIRC3, CYLC1, PRSS58, PLSCR2,
PPP4R1L, SLC25A28, H1-6, TTC28-AS1, SPMIP8, IGIP, RNF175, CREBRF, COX8C, CORO6, CFAP96, FHL5, CRP, LCMT1, MROH9, NR2E3, H4C2, RGR, LINC00421, PROKR2, PREX2, COQ10B, CTNNA3, LOC389906, EXD3,
CDR2, BLZF1, ADAMTS18, FEM1B, TPH2, ABI3BP, LOC100507562, BCAR3, HYCC2, DUSP5, CPD, UBE2DNL, CAMLG, LINC00477, DUSP1, OR3A1, LINC01618, TIMD4, CRELD1, GCNA, NUFIP2, ASB14, EPB41L4A-AS1, SLC22A12, SIRPG,
GPR31, PCDHGA9, OR5AK4P, MGC15885, PLK5, A1BG, SAT1, PRSS53, NDEL1, IFT20, FBXL5, C16orf46, TRIM23, CD160, H4C5, PDE6A, TTC29, TUBA4B, GOLGA3, ITGA10, GTF2F1, LMNTD1, HS3ST3B1, ACSL1, GPX4,
RHOXF1, PJA2, HEBP1, RGS17, HOTAIRM1, PRR35, ARL1, CSF1, LIMS1, RIPK2, INSC, CCDC70, LOC100505774, MYH3, LMTK3, PDLIM3, OCEL1, PPIF, TTC17, ADGRE3, RNASET2, GSC2, LAMTOR5, HRH3, MKNK2,
C5AR1, SLC35E1, INGX, SAT2, SLC22A14, KLHL24, PKD1L1, GUCY2D, G0S2, IDI2-AS1, PRM2, LCNL1, GALR1, LOC100506351, LARP1B, SPRR2C, CIDEA, LINGO3, CRTC1, TMEM171, KRT72, LOC100131496, STX4, BOD1L2, MCEE,
AOC2, ZNF836, RNF133, IFNB1, KLHL28, FGF10, IL15, NFKBIA, GCM1, GPRC5C, TFAP2E, DPP9, ELOA2, CLK3, SPAG9, H2AP, FREM3, SMYD4, ADRA1B, SHISA2, TAS2R40, DNASE1L1, ANO10, FLJ35816, POLR2C,
KIAA1210, PDZK1IP1, RFPL3S, SLITRK2, SEC13, LPCAT4, MAEL, MYO9A, IFNA6, ANKRD33, DNMT3L, CMKLR1, GLB1, SRY, SNAPC1, TMEM31, AKR1B1, PIK3CD-AS1, LTBR, SHISA9, SNTA1, IRGC, ZNF205, SAR1B, GRIN3B,
CHAD, CES1P1, INSL3, FRA10AC1, IRF7, CYP19A1, SERPINI2, SLC6A6, TEKT5, SEBOX, CLDN16, IL4I1, IDO1, PPIL6, LOC646268, DPP8, PCAT4, ST7-OT4, CSN3, ZNF474, NRCAM, LOC440981, DSCAML1, ADH4, KLC4,
C12orf75, ANGPTL8, PPM1J, SHANK2-AS3, NBEAL1, DAD1, MLPH, SRPRA, DCAF10, TREX2, ARHGEF10, IL15RA, SH3RF2, EIF4A2, LEPR, GNRHR, MROH2B, RFX4, CD300LG, NTN5, H2BC8, TIGD1

Low expression (323):
ATPSCKMT, SSBP1, DLD, RMI1, SRSF3, SLC9A8, MAOB, FAABTP, DNAJC30, DTD2, BCDIN3D, PPCDC, EIF4G2, RBM45, HNRNPD, HNRNPK, ALG6, HNRNPM, TRAPPC14, MRM2, ZNF835, DBNL, CENPS, CLPTM1L, STARD7,
POFUT1, KRT16, LANCL2, E2F1, ALG13, VPS41, PXMP2, NCBP1, CABLES2, SMG7, DPY19L2P3, SFPQ, GSTCD, PPP6R3, SEH1L, YWHAB, PIGM, ZC3H4, AGO1, HCG18, DCAF17, TEX261, PLPP6, CYBC1, RBM15B,
TBCD, SPRTN, UROS, PRR19, TRA2A, TIMM10, MRFAP1L1, VMA21, TMEM218, TRMT10A, SLC25A45, PEX1, LSM5, CHMP6, BRAF, PPP1CA, C7orf25, EIF4EBP2, DPP3, NASP, FBXO9, SMIM7, PIGX, MICOS10, PMCHL2,
FIBP, WWP2, TMEM250, OR51E1, SEC11C, SAAL1, MCUR1, KIDINS220, NFYC, MED22, DLK1, GIMAP4, ZDHHC13, BARX2, HNRNPR, BRCC3, LMBR1, DBR1, MYL1, ARFGAP2, ANAPC15, TCTA, SMARCD1, CLN6, POGLUT1,
PSME3, SNRNP25, CENPBD1P, GINS2, DYNC2I2, MTCH2, AMZ2P1, MRPS11, SAYSD1, MTG1, TSTD2, PIGP, TAF9B, CELF6, GALNT1, HPS6, DGKZ, CYREN, AP5S1, CALB2, TOR1A, LRRC56, LETM1, TMBIM4, BORCS7,
LAMTOR1, ODC1, GEN1, TADA3, AIMP2, MUM1, OSGEP, ICMT, BRCA1, CTR9, PSMC3, TFDP1, POLR3B, ACP5, MARS2, PUS7L, ALDH16A1, LTO1, CDC6, TTLL11, CEP135, MYH1, PREP, ADSS2, UNG,
VCF1, NDUFAF8, SAXO6, MTRES1, SUMF2, GDAP1, CHP2, ZWINT, ALKBH8, MEAF6, SF1, NAP1L4, PGBD2, NUDT9P1, TMEM201, ALDH4A1, LOH12CR2, WDR77, DHRS4-AS1, NCAPG2, SRSF2, SNRPD1, API5, RNF8, CYB561A3,
NIPSNAP3A, NLRP9, FN3KRP, LINC00526, RHNO1, SIRT3, FEM1A, SCRN3, MRPL1, CABIN1, ZNF252P, ZNF780A, SPOUT1, LYRM2, PCNA, ZNF789, FAM221B, MED20, PCBD2, XTBD1, CYB561D1, CTBP1-DT, EPC2, ZNF784, TMEM94,
TBCK, RPTOR, OGFOD3, THOP1, COX20, TRMO, TMEM203, PSMA3-AS1, EXOSC2, ANO5, ENY2, CHD1L, TIMM22, AFG3L2, CRHBP, C1QTNF2, FKRP, SLC67A2, UTP14A, COMMD4, FDXACB1, ZDHHC1, IPO4, MCM4, LRR1,
NRM, MCM3, FPGT, PRKDC, PMS2P1, NYX, ATRIP, BCOR, TADA2A, ANKRD12, ZNF326, ZNF132, SURF2, RFC2, MEA1, SET, CRNKL1, VPS50, BAZ1B, INTS5, PRIM2, NUP188, ZNF410, GZMB, METTL6,
SKA1, LPCAT3, UNC119B, TMEM50A, LIPI, MCM5, SREK1, CMTR2, NCOA5, DENR, RWDD3, UMODL1-AS1, SLC38A10, FXN, PHRF1, MMGT1, KRIT1, CIPC, TRIM51, C6orf120, UBE4B, PPP2R1B, COQ7, VMA22, CTCF,
AGA, TRARG1, POLD2, MAP4K1, NSF, HDHD2, PLXNB3, KIR2DL3, SLC25A51, IPO8, PRMT7, PABIR2, NCOR2, DHX9, FGFBP3, CHTF8, NADK, PFKM, CCDC126, OR2F1, ZNF765, MTA2, WDR5, XPO1, MAGOHB,
DNM3OS, HMMR, GATD3, WDR93, FTSJ3, SRD5A3, IFT88, DMAC2L, ATMIN, DHRS11, INKA2, GSS, COMMD1, HIGD1A, GINS3, PIGU, TMEM127, TXNL4A, TIMELESS, SMC2, ZNF180, MAML1, RAD51C
